Organism: Homo sapiens
Source: Enrichr library DepMap WG CRISPR Screens Sanger CellLines 2019
Set type: genes whose CRISPR knockout reduces the fitness of a cancer cell line
Resource: https://depmap.org/

Genes (295):
ACLY, ACTB, ACTR3, ADAR, AIFM1, AIRIM, AK2, ALG13, ANGPTL5, ANKRD11, ANKRD49, ARHGEF7, ARPC3, ATP6V0E1, BPTF, BRAT1, C19orf53, C2orf76, CAMLG, CAPRIN1, CCAR1, CCNC, CCNL1, CD3D, CDC25B,
CDCA5, CDIPT, CDK6, CFAP20, CFL1, CHORDC1, CIT, CMTR1, CNOT1, COG3, COG8, COQ2, COX19, COX20, COXFA4, CPSF4, CRIPTO, CRLS1, CSTF1, CTC1, CTDNEP1, CTU1, CTU2, CWF19L2, DAXX,
DDX1, DDX11, DDX19A, DDX51, DDX55, DEFB108B, DHPS, DNAAF10, DNAJA1, DNAJC19, DNMT1, DPAGT1, DPY30, DROSHA, E2F3, EAF1, EAPP, EDF1, EFR3A, EGFR, EIF4E2, EIF4G1, ELP2, ELP5, EMC3,
EMC7, ENO1, ERCC6-PGBD3, EXOC1, EXOC5, F8A3, FADD, FAM86C1P, FAR2, FCGR1A, FKBPL, FXN, GAB1, GAPDH, GET1, GET3, GFER, GNB1L, GOLT1B, GTF2H2, GTF2H3, GTF2H4, GTF2IRD2B, GTF3C4, GTF3C5,
H2AC18, H2AZ1, H2BC12, H2BC21, H3C8, H4C11, HGS, HNRNPM, HSCB, HSP90B1, HSPA13, HUS1, IDI1, IER3IP1, IFNA5, IGF1R, IKBKG, INTS10, IQCB1, JUNB, KIF14, KRTAP10-3, KRTAP10-4, KRTAP10-9, KRTAP19-7,
KRTAP5-3, KRTAP5-8, KRTAP9-2, LAGE3, LCE2B, LLPH, LSM10, MAP3K7, MAU2, MBTPS1, MBTPS2, MCMBP, MCPH1, MED12, METAP1, METTL3, MLST8, MMGT1, MOCS3, MRGBP, MRPL45, MRPS5, MT1B, MYH9, NAA25,
NAE1, NASP, NBAS, NDE1, NDOR1, NDUFAB1, NELFA, NHLRC2, NOC3L, NOC4L, NOLC1, NOMO1, NOP9, NRBF2, NSMCE1, NSMCE2, NSMCE3, NSMCE4A, NUDCD3, NUMA1, NUP35, OIP5, ORC3, ORC5, PA2G4,
PAPOLA, PAXBP1, PELO, PFDN5, PFN1, PGK1, PHGR1, PIK3CA, PIK3R4, POLR1D, POT1, PPIE, PPP1CA, PPP1R15B, PPP2CA, PRAMEF11, PSMD8, PTMS, RAB10, RAB1B, RAB35, RAB6A, RAB7A, RBM10, RGPD2,
RIC1, RMI1, RNF103-CHMP3, RNF4, RPL10, RPL29, RPN1, RPN2, RPP25L, RPRD1B, RPS19BP1, RRAGA, RRAGC, RTCB, RTEL1, RWDD4, SCYL1, SHQ1, SLC2A1, SNAP23, SNRPC, SRPRB, SSX3, STAG2, STAMBP,
STN1, STX4, STXBP3, SUGT1, SUPT4H1, SVBP, TAFAZZIN, TBC1D10C, TELO2, TFAM, TFDP1, THG1L, TIMM22, TIPARP, TLK2, TM2D2, TOMM20, TPI1, TPRKB, TRAPPC13, TRIM37, TRIM48, TRMT6, TRPM7, TSEN2,
TSEN54, TTC4, TUBG2, TXNRD1, TYMS, UBA3, UBA5, UBA6, UBE2H, UBE2N, UBE2V2, UFC1, UFM1, UGP2, URM1, UROD, USP7, VBP1, VDAC2, VHL, VMA22, VPS16, VPS26A, VPS29, VPS35,
VPS52, VPS53, VRK1, VTI1B, WAC, WBP1, WDR48, WDR7, WNK1, WWTR1, XRN1, YAP1, YEATS4, YPEL5, ZBTB41, ZMAT2, ZNF431, ZNF705D, ZNHIT3, ZRSR2

Gene set: JHU-011
